DEQUALINIUM
Homo sapiens, DGIdb

Targets (12):
- CNGA1 (cyclic nucleotide gated channel subunit alpha 1): blocker; GuideToPharmacology, TTD
- CNGA2 (cyclic nucleotide gated channel subunit alpha 2): blocker; GuideToPharmacology, TTD
- CYP2D6 (cytochrome P450 family 2 subfamily D member 6 (gene/pseudogene)): DTC
- CYP3A4 (cytochrome P450 family 3 subfamily A member 4): DTC
- FEN1 (flap structure-specific endonuclease 1): DTC
- HIF1A (hypoxia inducible factor 1 subunit alpha): DTC
- HSD17B10 (hydroxysteroid 17-beta dehydrogenase 10): DTC
- KCNN1 (potassium calcium-activated channel subfamily N member 1): blocker; GuideToPharmacology, TTD
- KCNN2 (potassium calcium-activated channel subfamily N member 2): TTD
- KCNN3 (potassium calcium-activated channel subfamily N member 3): blocker; GuideToPharmacology, TTD
- MTOR (mechanistic target of rapamycin kinase): DTC
- RGS4 (regulator of G protein signaling 4): DTC
